# pleuroperitoneal cavity

Organism: Danio rerio
Source: ZFIN single-gene phenotypes, by affected structure or process
Aspect: zebrafish anatomy

Anatomical space which contains the abdominal viscera and swim bladder. Located posterior to the pericardial cavity, separated by the transverse septum. From Functional Anatomy of the Vertebrates, third edition.

Genes whose perturbation gives this phenotype (9):
- brca2 (BRCA2 DNA repair associated): (edematous) brca2<zf1074/zf1074> ZDB-PUB-180502-5
- chm (CHM Rab escort protein): (edematous) chm<ru848/ru848> (AB) ZDB-PUB-210324-11
- cyp2r1 (cytochrome P450 family 2 subfamily R member 1): (fat cell increased amount) cyp2r1<ihb153/ihb153> ZDB-PUB-170518-1
- gja1b (gap junction protein alpha 1b): (edematous) gja1b<tl28d/tl28d> ZDB-PUB-160430-1
- her8a (hairy-related 8a): (edematous) TU + MO1-her8a ZDB-PUB-110519-34; (edematous) TU + MO2-her8a ZDB-PUB-110519-34
- mttp (microsomal triglyceride transfer protein): (vascular sprouts increased amount) mttp<y79/y79>; y1Tg ZDB-PUB-130708-56
- nsd2 (nuclear receptor binding SET domain protein 2): (neoplasm increased amount) nsd2<zf2078/zf2078> ZDB-PUB-170628-1; (neoplasm increased amount) nsd2<zf2077/zf2077> ZDB-PUB-170628-1
- sox6 (SRY-box transcription factor 6): (lipid droplet decreased amount) sox6<i292/i292> ZDB-PUB-160317-12; (lipid droplet decreased size) sox6<i292/i292> ZDB-PUB-160317-12
- vclb (vinculin b): (fluid-filled) vclb<gd4Gt/gd4Gt> ZDB-PUB-160901-2

Identifier: ZFA:0001656
Synonyms: visceral cavity
Parent terms: is a anatomical entity; is a anatomical space; part of coelom; part of pleuroperitoneal region
